Organism: Mus musculus
Source: MSigDB 2026.2.Mm, Mammalian Phenotype Ontology

Members (48):
Sytl4, Hadh, Slc2a4, Slc8a1, Pik3cb, Pgr, Abhd6, Mapk13, Dhtkd1, Irs2, Lep, Tlr2, Aldh1b1, C1qtnf9, Ghrl, Ceacam2, Kcnh6, Lepr, Dpp4, Abcc8, Sphkap, Sstr5, Atf4, Ccdc80, Oprm1,
Kcnk16, Ace, C1qtnf5, Vamp4, Thra, Ddit4l, Hprt1, Kcnb1, Mir375, Kcnj11, Pdzd2, Pde3b, Ins2, Insr, Sirt1, Arfgef3, Mir184, Aqp7, Or12d17, Rpl13a, Atxn2, Gnao1, Slc39a8

Set: MP_INCREASED_INSULIN_SECRETION
greater production or release of this hormone secreted by beta cells of the pancreas, that promotes glucose utilization, protein synthesis, and the formation and storage of neutral lipids
Exact source: MP:0003058
